Organism: Mus musculus
Source: Gene Ontology annotations
Aspect: biological process
Evidence codes: IBA biological aspect of ancestor; IDA direct assay; IEA electronic annotation; IMP mutant phenotype; ISO sequence orthology; ISS sequence or structural similarity

Genes annotated directly (16):
- Letm2 (leucine zipper-EF-hand containing transmembrane protein 2): involved in, IBA
- Ghitm (growth hormone inducible transmembrane protein): involved in, ISS; IEA; ISO
- Slc25a23 (solute carrier family 25 (mitochondrial carrier; phosphate carrier), member 23): involved in, ISS; IBA; IEA; ISO
- Micu1: involved in, IEA; ISS; ISO
- Vdac1 (voltage-dependent anion channel 1): involved in, ISO
- Smdt1 (single-pass membrane protein with aspartate rich tail 1): involved in, ISS; IEA; ISO
- Mcub: involved in, IMP PMID:23900286
- Slc8b1 (solute carrier family 8 (sodium/lithium/calcium exchanger), member B1): acts upstream of or within, IDA PMID:20018762; ISO | involved in, IMP PMID:28445457; IEA; ISO
- Micu3: involved in, IEA
- Slc8a3 (solute carrier family 8 (sodium/calcium exchanger), member 3): involved in, IMP PMID:24101730
- Micu2: involved in, IMP PMID:23409044; IEA; ISO
- Letm1 (leucine zipper-EF-hand containing transmembrane protein 1): involved in, IDA PMID:27669901; IBA; IEA; ISO
- Mcur1: involved in, ISS; IEA; ISO
- Selenon (selenoprotein N): acts upstream of or within, IMP PMID:32661288
- Mcu: involved in, IMP PMID:21685886; ISO; IEA
- Bhlha15 (basic helix-loop-helix family, member a15): acts upstream of or within, IMP (occurs in acinar cell) PMID:15665001

Further genes annotated to more specific terms (8):
- Tmem65 (transmembrane protein 65)
- Akt1 (Akt serine/threonine kinase 1)
- Afg3l2 (AFG3-like AAA ATPase 2)
- Itpr1 (inositol 1,4,5-trisphosphate receptor 1)
- Opa1 (OPA1, mitochondrial dynamin like GTPase)
- Hspa9 (heat shock protein family A (Hsp70) member 9)
- Maip1 (matrix AAA peptidase interacting protein 1)
- Spg7 (SPG7, paraplegin matrix AAA peptidase subunit)

GO term: mitochondrial calcium ion transmembrane transport
The process in which a calcium ion (Ca2+) is transported across a mitochondrial membrane, into or out of the mitochondrion.
Identifier: GO:0006851
Synonyms: mitochondrial calcium transport
Parent terms: is a calcium ion transmembrane transport
Child terms with annotated genes: calcium import into the mitochondrion (16); calcium export from the mitochondrion (4)
